# MDA-5 signaling pathway (GO:0039530)

Organism: Mus musculus
Source: miEAA, GO Annotations indirect mature

microRNAs (14):
mmu-miR-1199-5p mmu-miR-297b-3p mmu-miR-329-3p mmu-miR-362-3p mmu-miR-466a-3p mmu-miR-466d-3p mmu-miR-466e-3p mmu-miR-466f-3p mmu-miR-466g mmu-miR-466i-3p mmu-miR-466m-3p mmu-miR-466o-3p mmu-miR-467g mmu-miR-669f-3p
